Organism: Homo sapiens
Source: Enrichr library PFOCR Pathways 2023
Set type: genes read from a pathway figure of a published paper
Resource: https://pfocr.wikipathways.org/

Genes (10):
BAD BAX BCL2 BID BMF CASP3 CASP7 CASP8 CASP9 FADD

Gene set: PMC4376961 F2
Study: PMC4376961
